Organism: Homo sapiens
Source: ChEA3 tissue library, adipose
Content: genes co-expressed with the factor in samples of this tissue

Co-expressed genes (300):
ACOD1, RRAD, HMGB3P30, RBMX2P2, ACTBP14, CDK5P1, NECAP1P1, ASS1P6, RP11-328C8.2, HMGB3P6, CLIC4P1, RP11-123M21.2, RP11-96C23.12, PLEKHA3P1, GABRA3, HSP90AA6P, VSTM2B, UBE2Q2P9, RP11-471G13.2, AC009263.2, RPL17P11, SHH, SNX18P14, PPEF1, RP11-18B16.1,
BCRP6, CLUHP6, WNT3A, PNPT1P1, SKA2P1, HSPE1P9, CDC27P2, GMPSP1, NPM1P48, RP11-1109M24.13, RP11-288C17.1, BIN2P2, RP11-142L4.3, RP5-1166A24.1, RP11-636N17.1, FOXF1, AC005229.5, RP11-392C20.1, IRX4, KRT8P35, PPIL1P1, RP11-355K23B.1, RP11-570P14.1, TLK2P1, AC021021.1,
IMPDH1P11, RP11-616L12.4, RPEP4, RPS16P9, KRT8P25, UBQLN4P1, BRAFP1, RP11-572M11.2, CTD-2347I17.1, GBP6, NPM1P6, RP3-437C15.1, KLF7P1, FAM8A6P, SUPT20HL2, SLC6A14, RP11-529G21.3, CCKAR, KRT18P27, CNOT6LP1, TRPC6P1, RP11-342M1.7, RNF19BPY, RP11-301G21.1, CCNQP3,
AC083862.6, GLP1R, RP13-88F20.1, NAP1L4P3, HSP90B2P, RP5-972B16.2, RP5-934G17.6, RP11-1012A1.7, RP11-129H15.4, AC008265.2, CTB-1I21.2, SUMO2P3, C1GALT1P1, RP11-963H1.1, NKX2-1, RP11-38G5.3, CBX3P5, RP11-267N12.2, VTA1P2, RP1-319M7.2, SEC14L4, HSP90AA5P, RPL23AP61, RP3-393P12.1, RP11-341D18.6,
RP11-956A19.1, HLA-K, RP11-385M4.2, ST13P18, DPH3P1, RP11-177C12.4, KLF2P3, PTMAP8, AC017081.2, KRT8P24, RP11-173G21.1, RHOT1P3, ZNF280A, EMID1, PSMC1P3, PFN1P11, UBE2WP1, HSPA1L, RP11-344L21.1, PRKCG, HMGB3P11, ARL2BPP2, CKS1BP5, MSNP1, CTC-235G5.2,
SUB1P1, CYP4F9P, CCNQP2, AL138479.3, GSTA7P, DNAJA1P5, EIF4HP1, CTD-2179L22.1, AC097523.3, ABCF2P1, RP11-641A6.5, BRWD1P1, PPP1R2P6, ACTBP11, SRPK2P1, LGI3, RP11-1394O16.1, RP1-317E23.6, ZFYVE9P1, PTP4A1P2, DNAI1, ASS1P5, RAP1BP1, DAZAP2P1, NPM1P2,
ZIC2, RP11-560G2.2, HPRT1P3, SLC34A2, RP11-603K19.1, RAP1AP, RP11-334L9.1, RP11-219G17.6, AC078899.1, SERPINH1P1, PHF2P2, SLC17A4, RP11-325P15.2, RPL7P14, IL11, RP11-430C1.2, DNAJA1P3, ACTG1P21, ACTBP2, RP11-8J9.5, RP11-39C10.1, RP11-416L21.2, RP11-65E22.2, DUSP8P1, EFCAB14P1,
PPP1R2P5, EEF1A1P27, GNAO1, HNRNPH1P3, PTMAP2, ADCY8, RP5-836E8.1, RP11-615I2.3, CTD-3018O17.6, SDC4P, GOLM2P1, PDIA3P1, ACTR3P3, NKX2-4, CNN2P10, SETP2, B3GAT3P1, HSP90AB6P, AC113404.1, HMGB1P12, CDV3P1, CTD-2313D3.1, GPX6, CDC42P1, DNAI2,
AC079112.1, SAR1AP1, TUBG1P, CHTF8P1, CDKL2, RP11-101E19.7, RP1-28C20.1, RP1-3E10.2, CFL1P4, AC016831.6, RP4-580O19.2, MYL6P5, MIX23P5, RP11-161H23.10, FEN1P1, TUBBP6, TUBB4BP2, THAP12P9, LA16C-60G3.7, HSPD1P7, CTNNA1P1, AC139143.2, RP11-30P6.1, AC111200.7, GYG1P3,
CCNQP1, FCF1P6, SEC14L3, ELL2P1, RP11-153M7.1, KRT8P51, PKP4P1, CACNG7, HLA-DRB8, SHC1P1, ATP2B3, RP11-447H19.1, B3GNT2P1, PGAM1P2, RP11-296E7.1, RP11-1084J3.1, DNAH12, RP11-804H8.5, VTI1BP3, KCTD9P2, AC005795.1, RP11-137N23.1, RP11-185N2.1, POTEJ, KRT8P45,
CTC-512J14.7, PTPN2P2, FLT1P1, KRT8P33, IQCB2P, RP13-644M16.1, CTBP2P7, RP11-350E12.5, ATF4P1, ATF4P2, WDR82P2, THAP12P6, RP11-90H3.1, MMP10, DDX3X, YWHAQP7, PRPF38AP1, RP11-54I5.1, RP11-481K9.4, DUSP8P2, AC091654.7, RP11-313M3.1, RP11-603B24.2, AC022182.2, ACTG1P9,
CTD-2200P10.1, LARP4P, CTD-2501O3.2, TBX4, C1QBPP2, GNAI2P1, RP11-618N24.1, SLC31A1P1, HSPE1P3, CDK7P1, UBBP1, RP11-367J7.4, ACTBL2, CTAGE11P, RP3-339A18.3, TUBAP2, HNRNPA3P15, SUMO1P1, CSAG2, DRC5, RP11-759L5.2, RP11-512F24.1, NKAIN1, HSPA8P14, RP6-218J18.2

Transcription factor: OLIG2 (oligodendrocyte transcription factor 2)
